Gene-disease associations from all sources, text mining included, DisGeNET
Organism: Homo sapiens

Internally nucleated skeletal muscle fibers: RYR1, TTN, ANO5
Internally rotated shoulders: LGI4
Interphalangeal joint contracture of finger: MMP2
Interphalangeal joint erosions: MMP2
Interphalangeal osteoarthritis: IL6, IL10
Interrupted aortic arch between left subclavian and left common carotid artery: CECR
Interrupted inferior vena cava with azygous continuation: ZEB2, MMP21
Interstitial Disease: MUC1, NPC1, UMOD
Interstitial granulomatous dermatitis: TNF
Intervertebral disk calcification: HGD, TMTC1
Intestinal Fistula: ARG1, B3GLCT
Intestinal Intraepithelial Neoplasia: LPAR2, MIR223, MIR31
Intestinal Neuroendocrine Carcinoma: CDX2
Intestinal Neuroendocrine Tumor: AURKB
Intestinal angioedema: ACE
Intestinal carcinoid: SDHD, TP53, MTA1, SNORD118
Intestinal edema: SERPING1, F12
Intestinal epithelial dysplasia: SPINT2, EPCAM, ELF3, ST14
Intestinal infarction: MTHFR
Intestinal malabsorption of fat: GPC1, MTTP, ATP8B1, ABCB11, AMACR
Intestinal microsporidiosis: IFNG
Intestinal necrosis: EDN1, GOT2, PI4KA, TGFB2, TNF
Intestinal nematode infection: MUC5AC
Intimal fibrosis: EIF2AK4
Intimal thickening in the coronary arteries: GLB1
Intraalveolar nodular calcifications: SLC34A2
Intraaxonal accumulation of curvilinear autofluorescent lipopigment storage material: NDRG1
Intracardiac mass: FLT4, PKD2L1
Intracardiac myxoma: PRKAR1A
Intracavitary Tumors of the Heart: CD34, IL6, PRKAR1A, RIPK3, MPRIP
Intracerebral periventricular calcifications: CPT2, RPL5, SLC2A1, EIF2AK3, DIPK1A
Intracranial Arachnoid Cysts: RERE, IL1B, TNF, ELP4
Intracranial Arteriosclerosis: APOE, IL1A
Intracranial Arteriovenous Malformation, Ruptured: IL6, KRAS
Intracranial Embolism and Thrombosis: PLAT, PLAU
Intracranial Hematoma, Traumatic: F7
Intracranial Hypotension: CSF2, LAMC2, IDUA, MVD, TGFBR2
Intracranial Hypotension, Essential: CSF2, LAMC2, MIP, PTGDS
Intracranial Hypotension, Secondary: CSF2, LAMC2
Intracranial Melanoma: BRAF, FLT3LG, HMGB1, FSCN2
